Organism: Sus scrofa
Source: miEAA, miRBase Seed family mature

microRNAs (1):
- ssc-let-7f-3p

microRNA set: UAUACAA
